Phenotype: decreased total body fat amount
Species: Mus musculus
Database: Mouse Genome Informatics, Mammalian Phenotype annotations of single-gene genotypes
Description: less than the normal total amount of connective tissue composed of fat cells within the entire body
Identifier: MP:0010025
Synonyms: decreased adipose tissue amount; decreased adiposity; decreased total adipose tissue amount; reduced adipose tissue amount; reduced total adipose tissue amount; reduced total body fat amount
Parent terms: is a abnormal adipose tissue amount

Genes whose perturbation gives this phenotype (476):
- Lst1: Lst1<tm1.1(KOMP)Vlcg>/Lst1<tm1.1(KOMP)Vlcg>
- Rreb1 (ras responsive element binding protein 1): Rreb1<tm1b(EUCOMM)Wtsi>/Rreb1<+>
- Rab6b (RAB6B, member RAS oncogene family): Rab6b<Gt(OST68543)Lex>/Rab6b<Gt(OST68543)Lex>
- Psip1: Psip1<Gt(betageo)1Hgs>/Psip1<Gt(betageo)1Hgs> PMID:16980622
- Vil1: Vil1<em1(IMPC)Wtsi>/Vil1<em1(IMPC)Wtsi>
- Csmd3: Csmd3<em1(IMPC)Mbp>/Csmd3<em1(IMPC)Mbp>
- Znfx1: Znfx1<em1(IMPC)J>/Znfx1<em1(IMPC)J>
- seb: seb/seb PMID:7830374
- Crhr2: Crhr2<tm1Klee>/Crhr2<tm1Klee> PMID:12746321
- Gatm: Gatm<tm1.1Isb>/Gatm<tm1.1Isb> PMID:23026748
- Pgf: Pgf<tm1Pec>/Pgf<tm1Pec> PMID:17003333
- Asb2 (ankyrin repeat and SOCS box-containing 2): Asb2<tm2b(KOMP)Wtsi>/Asb2<+>
- Mchr1: Mchr1<tm1Dgam>/Mchr1<tm1Dgam> PMID:15130877; Mchr1<tm1Yush>/Mchr1<tm1Yush> PMID:12072376
- St18: St18<tm1a(KOMP)Wtsi>/St18<tm1a(KOMP)Wtsi>
- Gip: Gip<tm1Nina>/Gip<tm1Nina> PMID:31977316
- Nr2e1: Nr2e1<frc>/Nr2e1<frc> PMID:11997145
- Slc29a1: Slc29a1<tm2b(NCOM)Mfgc>/Slc29a1<tm2b(NCOM)Mfgc>
- Tmem72: Tmem72<tm1b(KOMP)Wtsi>/Tmem72<tm1b(KOMP)Wtsi>
- Hs3st3a1: Hs3st3a1<tm1(KOMP)Vlcg>/Hs3st3a1<tm1(KOMP)Vlcg>
- Prdm4: Prdm4<tm1b(EUCOMM)Hmgu>/Prdm4<tm1b(EUCOMM)Hmgu>
- Micu3 (mitochondrial calcium uptake family, member 3): Micu3<em1(IMPC)Mbp>/Micu3<em1(IMPC)Mbp>
- Lnpep: Lnpep<tm1Ske>/Lnpep<tm1Ske> PMID:25534853
- Zbtb16: Zbtb16<em1(IMPC)Mbp>/Zbtb16<em1(IMPC)Mbp>
- Ercc2: Ercc2<tm1Jhjh>/Ercc2<tm2(ERCC2)Jhjh> PMID:9651581
- 4930591A17Rik: 4930591A17Rik<tm1a(KOMP)Wtsi>/4930591A17Rik<tm1a(KOMP)Wtsi>
- Mapk8: Mapk8<tm1Wag>/Mapk8<tm1Wag> PMID:12447443
- Opa1: Opa1<M1Bewi>/Opa1<+> PMID:19815013
- Kmt2e: Kmt2e<tm1Apa>/Kmt2e<tm1Apa> PMID:18854576
- Hexb: Hexb<tm1Rlp>/Hexb<tm1Rlp> PMID:14722612
- Tnks: Tnks<em1(IMPC)Hmgu>/Tnks<em1(IMPC)Hmgu>
- Gpr65: Gpr65<tm1b(KOMP)Wtsi>/Gpr65<tm1b(KOMP)Wtsi>
- Natd1: Natd1<tm1b(EUCOMM)Wtsi>/Natd1<tm1b(EUCOMM)Wtsi>
- Pfas: Pfas<Sofa>/Pfas<+> PMID:26234751; Pfas<Sofa-2J>/Pfas<+> PMID:26234751; Pfas<Sofa-3J>/Pfas<+> PMID:26234751; 1 more
- Phf20l1: Phf20l1<em1(IMPC)Tcp>/Phf20l1<em1(IMPC)Tcp>
- Atrn: Atrn<mg>/Atrn<mg> PMID:11514456; Atrn<mg-3J>/Atrn<mg-3J> PMID:11514456
- Ptpn2: Ptpn2<tm1Mtr>/Ptpn2<tm1Mtr> PMID:22590589; Ptpn2<tm2.1Ttig>/Ptpn2<tm2.1Ttig> PMID:22590589
- Lin28a: Lin28a<tm1.1Gqda>/Lin28a<tm1.1Gqda> PMID:23666760
- Vgf: Vgf<tm1Srjs>/Vgf<tm1Srjs> PMID:10433265; Vgf<tm1Srjs>/Vgf<tm1Srjs> PMID:18815270; Vgf<tm1Vlcg>/Vgf<tm1Vlcg> PMID:18815270
- Slc2a4: Slc2a4<tm1Mch>/Slc2a4<tm1Mch> PMID:7675081
- Plau: Plau<tm1Mlg>/Plau<tm1Mlg> PMID:20466854
- Eif4ebp1: Eif4ebp1<tm1Nso>/Eif4ebp1<tm1Nso> PMID:11590436
- Sik1: Sik1<tm1.1(KOMP)Vlcg>/Sik1<tm1.1(KOMP)Vlcg>
- 4921536K21Rik: 4921536K21Rik<tm1a(KOMP)Wtsi>/4921536K21Rik<tm1a(KOMP)Wtsi>
- Ufl1: Ufl1<tm1a(EUCOMM)Wtsi>/Ufl1<+>
- Entpd6: Entpd6<tm1a(KOMP)Wtsi>/Entpd6<tm1a(KOMP)Wtsi>
- Rad18 (RAD18 E3 ubiquitin protein ligase): Rad18<tm1a(EUCOMM)Wtsi>/Rad18<tm1a(EUCOMM)Wtsi>
- Pcdh18 (protocadherin 18): Pcdh18<tm1.1(KOMP)Vlcg>/Pcdh18<tm1.1(KOMP)Vlcg>
- Ccnd2: Ccnd2<tm1b(KOMP)Mbp>/Ccnd2<tm1b(KOMP)Mbp>
- Zfp467: Zfp467<tm1.1(KOMP)Vlcg>/Zfp467<tm1.1(KOMP)Vlcg> PMID:33359894
- Gulp1: Gulp1<em1(IMPC)J>/Gulp1<em1(IMPC)J>
- Hbs1l: Hbs1l<tm1a(KOMP)Wtsi>/Hbs1l<tm1a(KOMP)Wtsi>
- Mmaa: Mmaa<em1(IMPC)J>/Mmaa<em1(IMPC)J>
- Nhp2: Nhp2<tm1a(KOMP)Wtsi>/Nhp2<+>
- Polg: Polg<tm1.1Lrsn>/Polg<tm1.1Lrsn> PMID:15164064
- Cybc1: Cybc1<tm1a(KOMP)Wtsi>/Cybc1<tm1a(KOMP)Wtsi>
- Mid1: Mid1<em1(IMPC)Mbp>/Mid1<+>
- Arsj (arylsulfatase J): Arsj<em1(IMPC)J>/Arsj<em1(IMPC)J>
- Npepps: Npepps<em1(IMPC)Hmgu>/Npepps<em1(IMPC)Hmgu>
- Ttbk1: Ttbk1<em1(IMPC)J>/Ttbk1<em1(IMPC)J>
- Nox3: Nox3<het>/Nox3<het> PMID:12434016
- Khsrp: Khsrp<em1(IMPC)Mbp>/Khsrp<em1(IMPC)Mbp>
- Dazap1: Dazap1<em1(IMPC)Ccpcz>/Dazap1<+>
- Erap1: Erap1<tm2b(EUCOMM)Wtsi>/Erap1<tm2b(EUCOMM)Wtsi>
- Ncoa6: Ncoa6<em1(IMPC)J>/Ncoa6<+>
- Cnot7: Cnot7<em1(IMPC)Rbrc>/Cnot7<em1(IMPC)Rbrc>
- Kansl1: Kansl1<tm1b(EUCOMM)Hmgu>/Kansl1<+> PMID:28704368
- Pitx3: Pitx3<eyl>/Pitx3<eyl> PMID:20033184
- Ryr1: Ryr1<tm1.1Dhm>/Ryr1<+> PMID:19959667
- Itch: Itch<tm1b(EUCOMM)Hmgu>/Itch<tm1b(EUCOMM)Hmgu>
- Dynlrb2: Dynlrb2<tm1a(KOMP)Wtsi>/Dynlrb2<+>
- Tbc1d1: Tbc1d1<Nobq1-SJL/NBom>/Tbc1d1<Nobq1-SJL/NBom> PMID:18931681; Tbc1d1<Gt(E140H06)Wrst>/Tbc1d1<Gt(E140H06)Wrst> PMID:23892475
- Erlec1: Erlec1<em1(IMPC)Mbp>/Erlec1<em1(IMPC)Mbp>
- Adprs: Adprs<em1(IMPC)Wtsi>/Adprs<em1(IMPC)Wtsi>
- Htra2: Htra2<mnd2>/Htra2<mnd2> PMID:9806835
- Akt1: Akt1<tm2.1Mbb>/Akt1<tm2.1Mbb> PMID:22037765
- Exoc3: Exoc3<tm2b(EUCOMM)Hmgu>/Exoc3<+>
- Leprot: Leprot<tm2a(KOMP)Wtsi>/Leprot<tm2a(KOMP)Wtsi>
- Cux1: Cux1<tm1Rhsc>/Cux1<tm1Rhsc> PMID:11739170
- Gpld1: Gpld1<tm1.1(KOMP)Vlcg>/Gpld1<tm1.1(KOMP)Vlcg>
- Bckdk: Bckdk<Gt(VICT48)710Lex>/Bckdk<Gt(VICT48)710Lex> PMID:16875466
- Pex3 (peroxisomal biogenesis factor 3): Pex3<tm1a(EUCOMM)Wtsi>/Pex3<tm1a(EUCOMM)Wtsi>
- Clpp: Clpp<tm1a(EUCOMM)Wtsi>/Clpp<tm1a(EUCOMM)Wtsi>
- Gkn2: Gkn2<tm1.1(KOMP)Vlcg>/Gkn2<tm1.1(KOMP)Vlcg>
- Vsig4: Vsig4<tm1b(EUCOMM)Hmgu>/Vsig4<tm1b(EUCOMM)Hmgu>; Vsig4<tm1b(EUCOMM)Hmgu>/Y
- Nsun2: Nsun2<tm1a(EUCOMM)Wtsi>/Nsun2<tm1a(EUCOMM)Wtsi> PMID:24652767
- Grm5: Grm5<tm1Dgen>/Grm5<tm1Dgen>
- Rxfp4: Rxfp4<tm1Sora>/Rxfp4<tm1Sora> PMID:25028498
- Agpat2: Agpat2<tm1Garg>/Agpat2<tm1Garg> PMID:19187773
- Secisbp2l: Secisbp2l<em1(IMPC)J>/Secisbp2l<em1(IMPC)J>
- Osbpl3: Osbpl3<tm1a(EUCOMM)Wtsi>/Osbpl3<tm1a(EUCOMM)Wtsi>
- Phf20: Phf20<Gt(XN131)Byg>/Phf20<Gt(XN131)Byg> PMID:22072714
- 2300002M23Rik (RIKEN cDNA 2300002M23 gene): 2300002M23Rik<tm1Lex>/2300002M23Rik<tm1Lex>
- Dguok: Dguok<tm1.1Anka>/Dguok<tm1.1Anka> PMID:31127938
- E2f1 (E2F transcription factor 1): E2f1<tm1Njd>/E2f1<tm1Njd> PMID:15124020
- Wnt10a: Wnt10a<tm1.1(KOMP)Vlcg>/Wnt10a<tm1.1(KOMP)Vlcg>
- Reep1: Reep1<Gt(OST398247)Tigm>/Reep1<Gt(OST398247)Tigm> PMID:27638887
- Cyp11b1: Cyp11b1<tm1Chjk>/Cyp11b1<tm1Chjk> PMID:19029289
- Clcnka: Clcnka<tm1b(EUCOMM)Hmgu>/Clcnka<tm1b(EUCOMM)Hmgu>
- Agrp: Agrp<tm1Mws>/Agrp<tm1Mws> PMID:16330327
- Mcm2: Mcm2<tm1(cre/ERT2)Scpr>/Mcm2<tm1(cre/ERT2)Scpr> PMID:17717065
- Glp1r: Glp1r<tm1Ddr>/Glp1r<tm1Ddr> PMID:23434938
- Abhd16a: Abhd16a<tm1a(EUCOMM)Wtsi>/Abhd16a<tm1a(EUCOMM)Wtsi>
- Eif6 (eukaryotic translation initiation factor 6): Eif6<tm1Sbif>/Eif6<+> PMID:18784653
- Krtap17-1: Krtap17-1<tm1.1(KOMP)Vlcg>/Krtap17-1<tm1.1(KOMP)Vlcg>
- Gnas: Gnas<tm2Jop>/Gnas<+> PMID:22215617; Gnas<tm3Jop>/Gnas<+> PMID:22215617
- Tmem260 (transmembrane protein 260): Tmem260<tm1a(KOMP)Wtsi>/Tmem260<tm1a(KOMP)Wtsi>
- Fam20a: Fam20a<tm1b(KOMP)Wtsi>/Fam20a<tm1b(KOMP)Wtsi>
- Dus2: Dus2<tm1b(EUCOMM)Wtsi>/Dus2<+>
- Cav1: Cav1<tm1Mls>/Cav1<tm1Mls> PMID:11739396; Cav1<tm1Mls>/Cav1<tm1Mls> PMID:22326219
- Sag: Sag<tm1a(EUCOMM)Wtsi>/Sag<tm1a(EUCOMM)Wtsi>
- Lpar1: Lpar1<tm1Jch>/Lpar1<tm1Jch> PMID:11087877
- Pcif1: Pcif1<em1(IMPC)Bay>/Pcif1<em1(IMPC)Bay>
- Ankrd9: Ankrd9<tm1(KOMP)Wtsi>/Ankrd9<tm1(KOMP)Wtsi>
- Plin1: Plin1<tm1Chan>/Plin1<tm1Chan> PMID:11101849; Plin1<tm1Cdl>/Plin1<tm1Cdl> PMID:11371650
- Il12rb1: Il12rb1<tm1b(KOMP)Wtsi>/Il12rb1<tm1b(KOMP)Wtsi>
- Efemp1: Efemp1<tm2Lmar>/Efemp1<tm2Lmar> PMID:17872905
- inad: inad/inad PMID:15859351
- Ssh2: Ssh2<em1(IMPC)J>/Ssh2<em1(IMPC)J>
- Idua: Idua<em1(IMPC)Hmgu>/Idua<em1(IMPC)Hmgu>
- Aebp1: Aebp1<tm1Hsro>/Aebp1<tm1Hsro> PMID:17299101; Aebp1<tm1Hsro>/Aebp1<+> PMID:17299101
- Sec61a1: Sec61a1<m1Gek>/Sec61a1<m1Gek> PMID:19934005
- Mark3: Mark3<tm1Hpw>/Mark3<tm1Hpw> PMID:20733003
- Cbl (Cbl proto-oncogene): Cbl<tm1Ddlb>/Cbl<tm1Ddlb> PMID:15520865; Cbl<tm1Ddlb>/Cbl<tm2Wlan> PMID:17130487
- Mir378a: Mir378a<tm1.1Eno>/Mir378a<tm1.1Eno> PMID:22949648
- Tcf7l2: Tcf7l2<em1Nobr>/Tcf7l2<+> PMID:21673050; Tcf7l2<em2Nobr>/Tcf7l2<+> PMID:21673050; Tcf7l2<tm1a(EUCOMM)Wtsi>/Tcf7l2<+>
- Nr1h4: Nr1h4<tm1.1Mbj>/Nr1h4<tm1.1Mbj> PMID:23700488
- Slc6a19: Slc6a19<tm1Dgen>/Slc6a19<tm1Dgen> PMID:21636576
- Mettl24: Mettl24<tm1a(KOMP)Wtsi>/Mettl24<tm1a(KOMP)Wtsi>
- Gngt2: Gngt2<em1(IMPC)Bay>/Gngt2<em1(IMPC)Bay>
- Kctd7: Kctd7<em2(IMPC)Bay>/Kctd7<em2(IMPC)Bay>
- Adgra1 (adhesion G protein-coupled receptor A1): Adgra1<tm1.1Zgwg>/Adgra1<tm1.1Zgwg> PMID:33824276
- Stard13: Stard13<tm1Ioln>/Stard13<tm1Ioln> PMID:19668331
- Plin2: Plin2<tm1.1Asg>/Plin2<tm1.1Asg> PMID:23402988
- Pfkm: Pfkm<em1(IMPC)Mbp>/Pfkm<+>
- Sik3 (SIK family kinase 3): Sik3<tm1a(EUCOMM)Hmgu>/Sik3<tm1a(EUCOMM)Hmgu>
- Rusc1: Rusc1<em1(IMPC)J>/Rusc1<em1(IMPC)J>
- Col1a2: Col1a2<tm1b(EUCOMM)Wtsi>/Col1a2<tm1b(EUCOMM)Wtsi>
- Ror2: Ror2<tm1Anec>/Ror2<tm1Anec> PMID:18353862
- Myl3: Myl3<em1(IMPC)Wtsi>/Myl3<+>
- Thra (thyroid hormone receptor alpha): Thra<tm1b(EUCOMM)Wtsi>/Thra<+>
- G0s2: G0s2<tm1(KOMP)Vlcg>/G0s2<tm1(KOMP)Vlcg> PMID:24583640
- Sfrp1: Sfrp1<tm1Bsk>/Sfrp1<tm1Bsk> PMID:14976225
- Chd7: Chd7<Whi>/Chd7<+> PMID:16207732
- Angptl2: Angptl2<tm1Yo>/Angptl2<tm1Yo> PMID:19723494
- Dync1i2: Dync1i2<tm1a(EUCOMM)Wtsi>/Dync1i2<+>
- Nup62: Nup62<tm1b(KOMP)Wtsi>/Nup62<+>
- A430005L14Rik: A430005L14Rik<tm1a(KOMP)Wtsi>/A430005L14Rik<tm1a(KOMP)Wtsi>
- Phex: Phex<Hyp-Duk>/Y PMID:15029877
- Whrn: Whrn<wi>/Whrn<wi> PMID:5538400
- Trex1: Trex1<em1(IMPC)Ccpcz>/Trex1<em1(IMPC)Ccpcz>
- Setd1a: Setd1a<tm1a(EUCOMM)Wtsi>/Setd1a<+>
- Snap47: Snap47<tm1a(EUCOMM)Wtsi>/Snap47<tm1a(EUCOMM)Wtsi>
- Dll1: Dll1<m1Mhda>/Dll1<+> PMID:19562077; Dll1<tm1Gos>/Dll1<+> PMID:19562077
- Ptprd: Ptprd<tm2a(KOMP)Wtsi>/Ptprd<tm2a(KOMP)Wtsi>
- Tnk1: Tnk1<tm1b(EUCOMM)Hmgu>/Tnk1<tm1b(EUCOMM)Hmgu>
- Ifrd2: Ifrd2<tm1.1Lah>/Ifrd2<tm1.1Lah> PMID:37603466
- Cpap: Cpap<tm1a(EUCOMM)Wtsi>/Cpap<tm1a(EUCOMM)Wtsi>
- Supt7l: Supt7l<tm1a(EUCOMM)Wtsi>/Supt7l<+>
- Mep1a: Mep1a<tm1a(KOMP)Wtsi>/Mep1a<tm1a(KOMP)Wtsi>
- Hadh: Hadh<Gt(RRM279)Byg>/Hadh<Gt(RRM279)Byg> PMID:21990309
- Polb: Polb<tm1a(KOMP)Wtsi>/Polb<+>
- Ncoa1: Ncoa1<tm1.1(KOMP)Vlcg>/Ncoa1<tm1.1(KOMP)Vlcg>
- Zfand5: Zfand5<Gt(OST223460)Lex>/Zfand5<Gt(OST223460)Lex> PMID:16424905
- Tpgs1: Tpgs1<Gt(ROSA22)Sor>/Tpgs1<Gt(ROSA22)Sor> PMID:12242242
- Sox8: Sox8<tm1Weg>/Sox8<tm1Weg> PMID:11564878
- Usp33: Usp33<tm1a(EUCOMM)Wtsi>/Usp33<tm1a(EUCOMM)Wtsi>
- Zhx3: Zhx3<tm1.1(KOMP)Vlcg>/Zhx3<tm1.1(KOMP)Vlcg>
- Mlx: Mlx<tm1.1(KOMP)Vlcg>/Mlx<tm1.1(KOMP)Vlcg>
- P3h1: P3h1<tm1Dgen>/P3h1<tm1Dgen> PMID:20363744
- Ssbp2: Ssbp2<tm1b(KOMP)Wtsi>/Ssbp2<tm1b(KOMP)Wtsi>
- Hat1: Hat1<tm1.1Mrpa>/Hat1<+> PMID:31290578
- Rspo1: Rspo1<tm1.1(KOMP)Vlcg>/Rspo1<tm1.1(KOMP)Vlcg>
- Rnf10: Rnf10<tm1b(KOMP)Wtsi>/Rnf10<+>
- Stat5b (signal transducer and activator of transcription 5B): Stat5b<tm1Hwd>/Stat5b<tm1Hwd> PMID:9207075
- Chad: Chad<tm1Gast>/Chad<tm1Gast> PMID:23755099
- Grik1: Grik1<tm1b(KOMP)Mbp>/Grik1<tm1b(KOMP)Mbp>
- Pip4k2b: Pip4k2b<Gt(Betageo)1Lca>/Pip4k2b<Gt(Betageo)1Lca> PMID:15143198
- Tex261 (testis expressed gene 261): Tex261<tm1b(EUCOMM)Wtsi>/Tex261<tm1b(EUCOMM)Wtsi>
- Slc5a2: Slc5a2<tm1Lex>/Slc5a2<tm1Lex> PMID:23149623
- Fmo3: Fmo3<em1Jmbn>/Fmo3<em1Jmbn> PMID:28636934
- Prkce: Prkce<tm1Bsca>/Prkce<tm1Bsca> PMID:11696589
- Aspa: Aspa<tm1Mata>/Aspa<tm1Mata> PMID:14572139
- Cabp1 (calcium binding protein 1): Cabp1<tm1b(EUCOMM)Wtsi>/Cabp1<tm1b(EUCOMM)Wtsi>
- Tmub1: Tmub1<tm1Lex>/Tmub1<tm1Lex>
- Adpgk: Adpgk<tm2a(EUCOMM)Wtsi>/Adpgk<tm2a(EUCOMM)Wtsi>
- Sec23a: Sec23a<tm1a(KOMP)Wtsi>/Sec23a<+>
- Tnik: Tnik<tm3a(EUCOMM)Wtsi>/Tnik<tm3a(EUCOMM)Wtsi>
- Tmtc2: Tmtc2<em2(IMPC)Kmpc>/Tmtc2<em2(IMPC)Kmpc>
- Fads1: Fads1<tm1.1(KOMP)Vlcg>/Fads1<tm1.1(KOMP)Vlcg>
- Dlgap4: Dlgap4<tm1b(KOMP)Wtsi>/Dlgap4<+>
- Nr1d1: Nr1d1<tm1(KOMP)Vlcg>/Nr1d1<tm1(KOMP)Vlcg>
- Tmprss15: Tmprss15<tm1a(KOMP)Wtsi>/Tmprss15<tm1a(KOMP)Wtsi>
- Trim66: Trim66<tm1a(EUCOMM)Wtsi>/Trim66<tm1a(EUCOMM)Wtsi>
- Snord116: Snord116<tm1.1Uta>/Snord116<+>
- Umod: Umod<Urehd1>/Umod<+> PMID:17264314; Umod<urehr4>/Umod<urehr4> PMID:19692485; Umod<urehr4>/Umod<+> PMID:19692485; 1 more
- Neb: Neb<tm1(cre)Chen>/Neb<tm1(cre)Chen> PMID:16769824
- Opa3: Opa3<m1Votr>/Opa3<m1Votr> PMID:18222992
- Iqcb1: Iqcb1<em1(IMPC)Bay>/Iqcb1<+>
- Adamts1: Adamts1<tm1Hku>/Adamts1<tm1Hku> PMID:10811842
- Dcun1d3: Dcun1d3<em1(IMPC)Wtsi>/Dcun1d3<em1(IMPC)Wtsi>
- Pbx3: Pbx3<tm1b(EUCOMM)Wtsi>/Pbx3<+>
- Alpl: Alpl<tm1Jlm>/Alpl<tm1Jlm> PMID:9056646
- Ptpn11: Ptpn11<tm1.1Ics>/Ptpn11<+> PMID:25288766
- Bhmt: Bhmt<tm1b(EUCOMM)Hmgu>/Bhmt<tm1b(EUCOMM)Hmgu>
- Crybg1: Crybg1<tm1b(KOMP)Wtsi>/Crybg1<+>
- Ly86 (lymphocyte antigen 86): Ly86<tm1a(KOMP)Wtsi>/Ly86<tm1a(KOMP)Wtsi>; Ly86<tm1a(KOMP)Wtsi>/Ly86<+>
- Sec24a: Sec24a<tm1a(KOMP)Wtsi>/Sec24a<tm1a(KOMP)Wtsi>
- Dclk2: Dclk2<em1(IMPC)J>/Dclk2<em1(IMPC)J>
- Sra1: Sra1<tm1a(EUCOMM)Hmgu>/Sra1<tm1a(EUCOMM)Hmgu> PMID:24675075
- Aars1: Aars1<em1(IMPC)Bay>/Aars1<+>
- Ghsr: Ghsr<tm1Lowl>/Ghsr<tm1Lowl> PMID:16322794
- Slc52a2: Slc52a2<tm1.1(KOMP)Vlcg>/Slc52a2<+>
- Htr6 (5-hydroxytryptamine (serotonin) receptor 6): Htr6<tm1Arte>/Htr6<tm1Arte> PMID:18755168
- Slc25a21: Slc25a21<tm1a(KOMP)Wtsi>/Slc25a21<tm1a(KOMP)Wtsi>
- Ctdspl2: Ctdspl2<tm2b(KOMP)Wtsi>/Ctdspl2<+>
- C9orf72 (C9orf72, member of C9orf72-SMCR8 complex): C9orf72<tm1.1(KOMP)Mbp>/C9orf72<tm1.1(KOMP)Mbp>
- Htr1b (5-hydroxytryptamine (serotonin) receptor 1B): Htr1b<tm1.1(KOMP)Vlcg>/Htr1b<+>
- Esco1: Esco1<tm1(KOMP)Wtsi>/Esco1<tm1(KOMP)Wtsi>
- Susd6: Susd6<tm1b(KOMP)Wtsi>/Susd6<tm1b(KOMP)Wtsi>
- Rad23b: Rad23b<tm1Gvh>/Rad23b<tm1Gvh> PMID:11809813
- Tat: Tat<em1(IMPC)J>/Tat<em1(IMPC)J>
- Acacb: Acacb<tm1Sjw>/Acacb<tm1Sjw> PMID:11283375
- Cfap161: Cfap161<em1(IMPC)Ccpcz>/Cfap161<em1(IMPC)Ccpcz>
- Lingo2 (leucine rich repeat and Ig domain containing 2): Lingo2<em1(IMPC)Kmpc>/Lingo2<em1(IMPC)Kmpc>
- Tmem248: Tmem248<tm1.1(KOMP)Vlcg>/Tmem248<tm1.1(KOMP)Vlcg>
- Dennd5b: Dennd5b<em1(IMPC)Tcp>/Dennd5b<em1(IMPC)Tcp>
- Eif4h: Eif4h<Gt(Ex279)Byg>/Eif4h<Gt(Ex279)Byg> PMID:22234171
- Rhobtb3: Rhobtb3<tm1a(KOMP)Wtsi>/Rhobtb3<tm1a(KOMP)Wtsi>
- Ino80d: Ino80d<tm1b(EUCOMM)Wtsi>/Ino80d<+>
- Plb1: Plb1<em1(IMPC)J>/Plb1<em1(IMPC)J>
- Ddx51: Ddx51<tm1a(KOMP)Wtsi>/Ddx51<+>
- Agt: Agt<tm1Afu>/Agt<tm1Afu> PMID:11606482
- Bmal1: Bmal1<tm1Bra>/Bmal1<tm1Bra> PMID:16847346; Bmal1<tm1.2Shbi>/Bmal1<tm1.2Shbi> PMID:21966465
- Orc1: Orc1<tm1a(KOMP)Wtsi>/Orc1<+>
- Sirt6: Sirt6<tm2.1Cxd>/Sirt6<tm2.1Cxd> PMID:20847051; Sirt6<tm2.2Cxd>/Sirt6<tm2.2Cxd> PMID:20847051
- Cyb5r4: Cyb5r4<tm1Hfb>/Cyb5r4<tm1Hfb> PMID:15247412
- Ncoa3: Ncoa3<tm1Jxu>/Ncoa3<tm1Jxu> PMID:17098861
- Gtf2ird1: Gtf2ird1<tm1Hrd>/Gtf2ird1<tm1Hrd> PMID:22198572
- Abcd3: Abcd3<em1(IMPC)J>/Abcd3<em1(IMPC)J>
- Dusp1: Dusp1<tm1Brv>/Dusp1<tm1Brv> PMID:16814733; Dusp1<tm1(KOMP)Wtsi>/Dusp1<tm1(KOMP)Wtsi>
- Foxj3: Foxj3<tm1b(EUCOMM)Wtsi>/Foxj3<+>
- Kazn: Kazn<tm1a(EUCOMM)Wtsi>/Kazn<tm1a(EUCOMM)Wtsi>
- Dbn1: Dbn1<tm1a(KOMP)Wtsi>/Dbn1<tm1a(KOMP)Wtsi>; Dbn1<tm1b(KOMP)Wtsi>/Dbn1<+>
- Duoxa2: Duoxa2<tm1b(KOMP)Wtsi>/Duoxa2<tm1b(KOMP)Wtsi>
- Ush1c: Ush1c<tm1a(KOMP)Wtsi>/Ush1c<tm1a(KOMP)Wtsi>
- Pum2: Pum2<tm1b(KOMP)Wtsi>/Pum2<tm1b(KOMP)Wtsi>
- Pfn1: Pfn1<tm1a(EUCOMM)Wtsi>/Pfn1<+>
- Uggt2: Uggt2<tm1b(KOMP)Wtsi>/Uggt2<tm1b(KOMP)Wtsi>
- Vipr2 (vasoactive intestinal peptide receptor 2): Vipr2<tm1Hmh>/Vipr2<tm1Hmh> PMID:12239111
- Hrh1: Hrh1<tm1Wtn>/Hrh1<tm1Wtn> PMID:15331534
- Fbxw10: Fbxw10<em1(IMPC)Tcp>/Fbxw10<em1(IMPC)Tcp>
- Map2k2: Map2k2<tm1a(EUCOMM)Wtsi>/Map2k2<tm1a(EUCOMM)Wtsi>
- Smc3: Smc3<tm1a(EUCOMM)Wtsi>/Smc3<+>
- Rep15: Rep15<em1(IMPC)Tcp>/Rep15<em1(IMPC)Tcp>
- Ydjc: Ydjc<tm1(KOMP)Wtsi>/Ydjc<tm1(KOMP)Wtsi>
- Angptl8: Angptl8<tm1(KOMP)Vlcg>/Angptl8<tm1(KOMP)Vlcg> PMID:24043787
- Nutm1: Nutm1<tm1b(KOMP)Wtsi>/Nutm1<tm1b(KOMP)Wtsi>
- Ap4e1 (adaptor-related protein complex AP-4, epsilon 1): Ap4e1<tm1b(KOMP)Wtsi>/Ap4e1<tm1b(KOMP)Wtsi>
- Rnf43: Rnf43<em1(IMPC)Tcp>/Rnf43<em1(IMPC)Tcp>
- Gsk3a: Gsk3a<tm1a(EUCOMM)Wtsi>/Gsk3a<tm1a(EUCOMM)Wtsi>
- C3: C3<tm1Hrc>/C3<tm1Hrc> PMID:10593909; C3<tm1Hrc>/C3<tm1Hrc> PMID:14615480
- Jmjd4: Jmjd4<em1(IMPC)Wtsi>/Jmjd4<em1(IMPC)Wtsi>
- Stmn2: Stmn2<em1(IMPC)Kmpc>/Stmn2<+>
- Tspoap1: Tspoap1<em1(IMPC)H>/Tspoap1<em1(IMPC)H>
- Akap9: Akap9<tm1a(KOMP)Wtsi>/Akap9<+>; Akap9<tm1a(KOMP)Wtsi>/Akap9<+> PMID:24652767
- Sox21: Sox21<em1(IMPC)Mbp>/Sox21<em1(IMPC)Mbp>
- Peli3: Peli3<tm1a(KOMP)Mbp>/Peli3<tm1a(KOMP)Mbp>
- Slc13a5: Slc13a5<tm1.2Helf>/Slc13a5<tm1.2Helf> PMID:21803289
- Enam: Enam<abte>/Enam<+> PMID:22813216; Enam<Abte2>/Enam<+> PMID:22813216
- Usp15 (ubiquitin specific peptidase 15): Usp15<tm1b(EUCOMM)Wtsi>/Usp15<tm1b(EUCOMM)Wtsi>
- Zfp52: Zfp52<em1(IMPV)J>/Zfp52<em1(IMPV)J>
- Hgsnat: Hgsnat<em4(IMPC)Tcp>/Hgsnat<em4(IMPC)Tcp>
- Chn1: Chn1<tm1.1(KOMP)Vlcg>/Chn1<tm1.1(KOMP)Vlcg>
- Acbd5: Acbd5<tm1b(EUCOMM)Wtsi>/Acbd5<tm1b(EUCOMM)Wtsi>
- Bscl2: Bscl2<tm1.2Gliu>/Bscl2<tm1.2Gliu> PMID:21551454; Bscl2<tm1.1Lchan>/Bscl2<tm1.1Lchan> PMID:22269949; Bscl2<tm1b(EUCOMM)Hmgu>/Bscl2<tm1b(EUCOMM)Hmgu>
- Mpzl3 (myelin protein zero-like 3): Mpzl3<rc>/Mpzl3<rc> PMID:24531688; Mpzl3<tm1Tacz>/Mpzl3<tm1Tacz> PMID:23715724
- Atp5if1: Atp5if1<tm1a(EUCOMM)Wtsi>/Atp5if1<tm1a(EUCOMM)Wtsi>
- Nbas (neuroblastoma amplified sequence): Nbas<tm1b(EUCOMM)Hmgu>/Nbas<+>
- Arid4b: Arid4b<tm1b(EUCOMM)Wtsi>/Arid4b<+>
- Xdh: Xdh<tm1Mrc>/Xdh<+> PMID:12502743
- Kcne1: Kcne1<tm1b(EUCOMM)Hmgu>/Kcne1<tm1b(EUCOMM)Hmgu>
- Cyp27b1: Cyp27b1<tm1b(EUCOMM)Hmgu>/Cyp27b1<tm1b(EUCOMM)Hmgu>
- Cbx6: Cbx6<tm1a(EUCOMM)Wtsi>/Cbx6<tm1a(EUCOMM)Wtsi>
- Pik3c2a: Pik3c2a<Gt(OST288105)Lex>/Pik3c2a<Gt(OST288105)Lex> PMID:20974805
- Chst10: Chst10<em1(IMPC)Hmgu>/Chst10<em1(IMPC)Hmgu>
- Myo6: Myo6<em1(IMPC)Tcp>/Myo6<em1(IMPC)Tcp>
- Hook3: Hook3<tm1b(NCOM)Mfgc>/Hook3<tm1b(NCOM)Mfgc>
- Emx1: Emx1<tm1.1(KOMP)Vlcg>/Emx1<tm1.1(KOMP)Vlcg>
- Samd4: Samd4<m1Btlr>/Samd4<m1Btlr> PMID:24799716
- Tenm4: Tenm4<em1(IMPC)Tcp>/Tenm4<em1(IMPC)Tcp>
- Cisd2: Cisd2<tm1Tfts>/Cisd2<tm1Tfts> PMID:19451219
- Slc3a1: Slc3a1<pbl>/Slc3a1<pbl> PMID:12923163; Slc3a1<tm1.1(KOMP)Vlcg>/Slc3a1<tm1.1(KOMP)Vlcg>
- Tgfb1: Tgfb1<tm1(Tgfb3)Kul>/Tgfb1<tm1(Tgfb3)Kul> PMID:24056369
- Atp8b1: Atp8b1<em1(IMPC)Tcp>/Atp8b1<em1(IMPC)Tcp>
- Sox9: Sox9<Bbfc>/Sox9<+> PMID:26234751
- Slurp1: Slurp1<tm1Lex>/Slurp1<tm1Lex> PMID:24499735
- Lgi1: Lgi1<tm1.1Ics>/Lgi1<tm1.1Ics> PMID:20659958
- Rasgrf1: Rasgrf1<tm1Esn>/Rasgrf1<tm1Esn> PMID:12805218
- Fam120a: Fam120a<em1(IMPC)J>/Fam120a<em1(IMPC)J>
- Pmel: Pmel<tm1b(EUCOMM)Wtsi>/Pmel<tm1b(EUCOMM)Wtsi>
- Dmd: Dmd<em1(IMPC)Hmgu>/Dmd<em1(IMPC)Hmgu>; Dmd<em1(IMPC)Hmgu>/Y
- Cacna2d2: Cacna2d2<em1(IMPC)Mbp>/Cacna2d2<+>
- Nrxn1: Nrxn1<tm1b(KOMP)Wtsi>/Nrxn1<tm1b(KOMP)Wtsi>
- Slc29a3 (solute carrier family 29 (nucleoside transporters), member 3): Slc29a3<em1(IMPC)Wtsi>/Slc29a3<em1(IMPC)Wtsi>
- Ogdh: Ogdh<tm1e(KOMP)Wtsi>/Ogdh<+>
- Elmod1: Elmod1<tm1b(EUCOMM)Hmgu>/Elmod1<tm1b(EUCOMM)Hmgu>
- Rapgef3: Rapgef3<tm1.1Chen>/Rapgef3<tm1.1Chen> PMID:23263987
- Nudt6: Nudt6<em1(IMPC)Bay>/Nudt6<em1(IMPC)Bay>
- Ckb: Ckb<tm1.1(KOMP)Wtsi>/Ckb<tm1.1(KOMP)Wtsi>
- Amacr: Amacr<tm1Jkh>/Amacr<tm1Jkh> PMID:15016763
- Phip: Phip<Gt(RRJ571)Byg>/Phip<Gt(RRJ571)Byg> PMID:20816727
- Slc25a30: Slc25a30<tm1a(EUCOMM)Wtsi>/Slc25a30<tm1a(EUCOMM)Wtsi>
- Mras: Mras<em1(IMPC)H>/Mras<em1(IMPC)H>
- Izumo1r: Izumo1r<tm2a(KOMP)Wtsi>/Izumo1r<tm2a(KOMP)Wtsi>
- Ccny: Ccny<tm1.1Smoc>/Ccny<tm1.1Smoc> PMID:26161966
- Afap1l2: Afap1l2<tm1b(KOMP)Wtsi>/Afap1l2<tm1b(KOMP)Wtsi>
- Aktip: Aktip<tm1a(EUCOMM)Hmgu>/Aktip<tm1a(EUCOMM)Hmgu> PMID:29635765
- Timm50: Timm50<tm1b(EUCOMM)Wtsi>/Timm50<+>
- Gpr22: Gpr22<tm1b(KOMP)Wtsi>/Gpr22<tm1b(KOMP)Wtsi>
- Dlg4: Dlg4<tm1e(EUCOMM)Wtsi>/Dlg4<tm1e(EUCOMM)Wtsi>
- Camkmt (calmodulin-lysine N-methyltransferase): Camkmt<tm1b(EUCOMM)Wtsi>/Camkmt<tm1b(EUCOMM)Wtsi>
- Zmynd8: Zmynd8<tm1a(EUCOMM)Wtsi>/Zmynd8<+>
- Bub1b: Bub1b<tm1Jvd>/Bub1b<tm1Jvd> PMID:15208629; Bub1b<tm2.1Jvd>/Bub1b<+> PMID:23300461
- Slc51b: Slc51b<em1(IMPC)Mbp>/Slc51b<em1(IMPC)Mbp>
- Sox18: Sox18<Ra>/Sox18<+>
- Edem1: Edem1<em1(IMPC)Kmpc>/Edem1<em1(IMPC)Kmpc>
- Sod2: Sod2<tm1Leb>/Sod2<tm1Leb> PMID:8790408
- Ldha: Ldha<tm1a(EUCOMM)Wtsi>/Ldha<+>
- Neurl4: Neurl4<em1(IMPC)Mbp>/Neurl4<em1(IMPC)Mbp>
- Gabra2 (gamma-aminobutyric acid type A receptor subunit alpha 2): Gabra2<em1(IMPC)H>/Gabra2<em1(IMPC)H>
- Elp1: Elp1<tm1.2Id>/Elp1<tm1.2Id> PMID:22922231; Elp1<tm1.1Id>/Elp1<tm1.2Id> PMID:22922231
- Safb2: Safb2<em1(IMPC)J>/Safb2<em1(IMPC)J>
- Adcy3 (adenylate cyclase 3): Adcy3<Jll>/Adcy3<+> PMID:25329148; Adcy3<Jll>/Adcy3<Jll> PMID:25329148
- Col4a5: Col4a5<tm1b(EUCOMM)Wtsi>/Col4a5<tm1b(EUCOMM)Wtsi>
- Aqp1: Aqp1<tm1b(EUCOMM)Wtsi>/Aqp1<tm1b(EUCOMM)Wtsi>
- Cibar1: Cibar1<tm1b(KOMP)Wtsi>/Cibar1<tm1b(KOMP)Wtsi>
- Phf2 (PHD finger protein 2): Phf2<tm1.1Yima>/Phf2<tm1.1Yima> PMID:23274892
- Ivl: Ivl<tm1b(KOMP)Wtsi>/Ivl<tm1b(KOMP)Wtsi>
- Atp6v0a1: Atp6v0a1<tm1b(EUCOMM)Hmgu>/Atp6v0a1<+>
- Unc79: Unc79<Lwt>/Unc79<+> PMID:20714347
- Shisa7 (shisa family member 7): Shisa7<em1(IMPC)J>/Shisa7<em1(IMPC)J>
- Cyb5d1: Cyb5d1<tm1.1(KOMP)Vlcg>/Cyb5d1<tm1.1(KOMP)Vlcg>
- Naa10 (N(alpha)-acetyltransferase 10, NatA catalytic subunit): Naa10<em1(IMPC)Mbp>/Naa10<em1(IMPC)Mbp>
- Angptl4: Angptl4<tm1Jig>/Angptl4<tm1Jig> PMID:15505215; Angptl4<tm1Jig>/Angptl4<+> PMID:15505215
- Fech: Fech<m1Pas>/Fech<m1Pas> PMID:1939658
- Epb41l1: Epb41l1<tm1b(EUCOMM)Wtsi>/Epb41l1<tm1b(EUCOMM)Wtsi>
- Trafd1: Trafd1<tm1a(EUCOMM)Wtsi>/Trafd1<tm1a(EUCOMM)Wtsi>
- Cln6: Cln6<tm1b(EUCOMM)Hmgu>/Cln6<tm1b(EUCOMM)Hmgu>
- D630045J12Rik: D630045J12Rik<tm1b(KOMP)Wtsi>/D630045J12Rik<tm1b(KOMP)Wtsi>
- Sgsh: Sgsh<em3(IMPC)Tcp>/Sgsh<em3(IMPC)Tcp>
- Clcnkb: Clcnkb<em1(IMPC)Mbp>/Clcnkb<em1(IMPC)Mbp>
- Prdm10: Prdm10<tm1b(EUCOMM)Hmgu>/Prdm10<+>
- Clec3a: Clec3a<em1(IMPC)J>/Clec3a<em1(IMPC)J>
- Slc5a7: Slc5a7<tm1a(KOMP)Wtsi>/Slc5a7<+>
- Ltbp1: Ltbp1<tm1a(EUCOMM)Wtsi>/Ltbp1<tm1a(EUCOMM)Wtsi>
- Kmt5b: Kmt5b<tm1a(KOMP)Wtsi>/Kmt5b<+>
- Bcl2l11: Bcl2l11<em1(IMPC)H>/Bcl2l11<em1(IMPC)H>
- Copb2 (COPI coat complex subunit beta 2): Copb2<em1(IMPC)Bay>/Copb2<+>
- Igf2bp2 (insulin-like growth factor 2 mRNA binding protein 2): Igf2bp2<tm1Mini>/Igf2bp2<tm1Mini> PMID:25863250
- Cnr1: Cnr1<tm1Ojm>/Cnr1<tm1Ojm> PMID:14770190
- Twist1: Twist1<em1(IMPC)Rbrc>/Twist1<+>
- Irs1 (insulin receptor substrate 1): Irs1<Sml>/Irs1<+> PMID:20032200
- Gcgr: Gcgr<tm1Mjch>/Gcgr<tm1Mjch> PMID:12552113; Gcgr<tm1.1(KOMP)Vlcg>/Gcgr<tm1.1(KOMP)Vlcg>
- Dnase1l2: Dnase1l2<tm1.1(KOMP)Wtsi>/Dnase1l2<tm1.1(KOMP)Wtsi>
- Gdap2: Gdap2<em1(IMPC)Wtsi>/Gdap2<em1(IMPC)Wtsi>
- Insr: Insr<tm1Jja>/Insr<tm1Jja> PMID:12459269; Insr<tm1Shs>/Insr<+> PMID:15713666
- Cdh23: Cdh23<tm2b(EUCOMM)Wtsi>/Cdh23<tm2b(EUCOMM)Wtsi>
- Tial1: Tial1<tm1b(EUCOMM)Wtsi>/Tial1<+>
- Lmod3: Lmod3<em1(IMPC)Mbp>/Lmod3<em1(IMPC)Mbp>
- Gxylt2: Gxylt2<em1(IMPC)Bay>/Gxylt2<em1(IMPC)Bay>
- Acvr1c: Acvr1c<tm1b(EUCOMM)Hmgu>/Acvr1c<tm1b(EUCOMM)Hmgu>
- Gpat3: Gpat3<tm1Reg>/Gpat3<tm1Reg> PMID:24714397
- Cd14: Cd14<tm1Frm>/Cd14<tm1Frm> PMID:15208271
- Trim29: Trim29<tm1b(EUCOMM)Wtsi>/Trim29<tm1b(EUCOMM)Wtsi>
- Zdhhc5 (zinc finger, DHHC domain containing 5): Zdhhc5<tm1e.1(EUCOMM)Hmgu>/Zdhhc5<tm1e.1(EUCOMM)Hmgu>
- Eif2ak1: Eif2ak1<em1(IMPC)Bay>/Eif2ak1<em1(IMPC)Bay>
- Scp2 (sterol carrier protein 2, liver): Scp2<tm1Kier>/Scp2<tm1Kier> PMID:17068117
- Smdt1 (single-pass membrane protein with aspartate rich tail 1): Smdt1<em2Fink>/Smdt1<em2Fink> PMID:32017711
- Cidec: Cidec<tm1Pli>/Cidec<tm1Pli> PMID:18682832; Cidec<tm1b(EUCOMM)Wtsi>/Cidec<tm1b(EUCOMM)Wtsi>
- Gpr82: Gpr82<tm1Shbg>/Gpr82<tm1Shbg> PMID:22216272; Gpr82<tm1Shbg>/Y PMID:22216272
- Efr3b: Efr3b<em1(IMPC)Mbp>/Efr3b<em1(IMPC)Mbp>
- Rps2: Rps2<tm1.1Geno>/Rps2<+> PMID:34103648
- Pde1a: Pde1a<em1(IMPC)H>/Pde1a<em1(IMPC)H>
- Ide: Ide<tm1a(EUCOMM)Wtsi>/Ide<tm1a(EUCOMM)Wtsi>
- Galnt18: Galnt18<tm1b(KOMP)Wtsi>/Galnt18<tm1b(KOMP)Wtsi>
- Mboat4 (membrane bound O-acyltransferase domain containing 4): Mboat4<tm1Jagu>/Mboat4<tm1Jagu> PMID:19503064
- Chsy3: Chsy3<em2(IMPC)Mbp>/Chsy3<em2(IMPC)Mbp>
- Nptn (neuroplastin): Nptn<tm1b(EUCOMM)Hmgu>/Nptn<tm1b(EUCOMM)Hmgu>
- Crtc3: Crtc3<tm1Mmy>/Crtc3<tm1Mmy> PMID:21164481
- Gda: Gda<tm1a(KOMP)Wtsi>/Gda<tm1a(KOMP)Wtsi>
- Cep128: Cep128<em1(IMPC)Kmpc>/Cep128<em1(IMPC)Kmpc>
- Rrm2b: Rrm2b<Gt(OST85254)Lex>/Rrm2b<Gt(OST85254)Lex> PMID:15723268
- Col1a1 (collagen, type I, alpha 1): Col1a1<tm1(tetO-Lin28a)Gqda>/Col1a1<+> PMID:21962509
- Fto (FTO alpha-ketoglutarate dependent dioxygenase): Fto<tm1Urt>/Fto<tm1Urt> PMID:19234441; Fto<I367F>/Fto<I367F> PMID:19680540; Fto<I367F>/Fto<+> PMID:19680540
- Rgs5: Rgs5<tm1Jhk>/Rgs5<tm1Jhk> PMID:18268011
- Camkk2: Camkk2<tm1.1Arm>/Camkk2<tm1.1Arm> PMID:18460329
- Cideb: Cideb<tm1Pli>/Cideb<tm1Pli> PMID:17646209
- Mfsd2a: Mfsd2a<tm1Dls>/Mfsd2a<tm1Dls> PMID:23209793
- Ahnak: Ahnak<tm1Ysb>/Ahnak<tm1Ysb> PMID:21094140
- Cers6: Cers6<tm1.1Arte>/Cers6<tm1.1Arte> PMID:25295788
- Lmna: Lmna<tm1Lgf>/Lmna<tm1Lgf> PMID:16862216; Lmna<Dhe>/Lmna<+> PMID:20376364; Lmna<tm3Lgf>/Lmna<tm3Lgf> PMID:21088111
- Sptb: Sptb<ja>/Sptb<ja> PMID:9373273
- Sgms1: Sgms1<tm1a(EUCOMM)Wtsi>/Sgms1<tm1a(EUCOMM)Wtsi>
- Rrbp1: Rrbp1<em1(IMPC)J>/Rrbp1<em1(IMPC)J>
- Mturn: Mturn<tm1.1(KOMP)Vlcg>/Mturn<tm1.1(KOMP)Vlcg>
- Klf3: Klf3<tm1Merc>/Klf3<tm1Merc> PMID:18391014
- Usp31: Usp31<em1(IMPC)H>/Usp31<em1(IMPC)H>
- Vnn3 (vanin 3): Vnn3<em1(IMPC)Ccpcz>/Vnn3<em1(IMPC)Ccpcz>
- Nmur2: Nmur2<tm1Dgen>/Nmur2<tm1Dgen> PMID:19324999
- Gamt: Gamt<tm1Isb>/Gamt<tm1Isb> PMID:15028668
- Nts: Nts<tm1(cre)Mgmj>/Nts<+> PMID:21907138
- Amer1: Amer1<tm1.2Nbar>/Y PMID:21571217
- Ostm1: Ostm1<om>/Ostm1<om> PMID:23160729
- Plcb4: Plcb4<tm1b(EUCOMM)Wtsi>/Plcb4<tm1b(EUCOMM)Wtsi>
- Agl: Agl<tm1b(EUCOMM)Wtsi>/Agl<tm1b(EUCOMM)Wtsi>
- Gpr55: Gpr55<em1(IMPC)Mbp>/Gpr55<em1(IMPC)Mbp>
- Gy: Gy/Y PMID:15029877
- Rbm38: Rbm38<tm1.1Xch>/Rbm38<tm1.1Xch> PMID:25512531
- Npr3: Npr3<kylb>/Npr3<kylb> PMID:27959934
- Cmtr2: Cmtr2<tm1.1(KOMP)Vlcg>/Cmtr2<+>
- Lncenc1: Lncenc1<em1Smoc>/Lncenc1<em1Smoc> PMID:33059001; Lncenc1<em2Smoc>/Lncenc1<em2Smoc> PMID:33059001
- Scarb2: Scarb2<em2(IMPC)Tcp>/Scarb2<em2(IMPC)Tcp>
- Pparg: Pparg<tm1Uls>/Pparg<+> PMID:15231871; Pparg<tm2Avp>/Pparg<tm2Avp> PMID:15919792; Pparg<tm1Tka>/Pparg<+> PMID:10549291
- Slc12a2: Slc12a2<tm1Ges>/Slc12a2<tm1Ges> PMID:10480906
- Stk32c: Stk32c<tm2b(KOMP)Wtsi>/Stk32c<tm2b(KOMP)Wtsi>
- Ubr1 (ubiquitin protein ligase E3 component n-recognin 1): Ubr1<tm1Avar>/Ubr1<tm1Avar> PMID:11689692
- Prep: Prep<Gt(RRM213)Byg>/Prep<+> PMID:19564876
- Hspbap1: Hspbap1<tm1b(EUCOMM)Hmgu>/Hspbap1<tm1b(EUCOMM)Hmgu>
- Arpc2 (actin related protein 2/3 complex, subunit 2): Arpc2<tm1a(EUCOMM)Wtsi>/Arpc2<+>
- Cygb: Cygb<tm1b(EUCOMM)Wtsi>/Cygb<tm1b(EUCOMM)Wtsi>
- Mstn: Mstn<tm1Sjl>/Mstn<tm1Sjl> PMID:11855847
- Slc2a6: Slc2a6<em1Rbr>/Slc2a6<em1Rbr> PMID:29664675
- Mark4: Mark4<Gt(XG191)Byg>/Mark4<Gt(XG191)Byg> PMID:22992738
- Smc6 (structural maintenance of chromosomes 6): Smc6<tm1.1Arln>/Smc6<tm1.1Arln> PMID:23518413
- Nadk: Nadk<em2(IMPC)Bay>/Nadk<+>
- Cox7a2: Cox7a2<tm1b(EUCOMM)Hmgu>/Cox7a2<+>
- Ap1s2: Ap1s2<tm1Pschu>/Ap1s2<tm1Pschu> PMID:24928897; Ap1s2<tm1Pschu>/Y PMID:24928897
- Dsg3: Dsg3<tm1Stan>/Dsg3<tm1Stan> PMID:9166409; Dsg3<sqk>/Dsg3<sqk> PMID:25542773
- Pyy: Pyy<tm1(cre)Hhzg>/Pyy<tm1(cre)Hhzg> PMID:16680491
- Stag1: Stag1<Gt(P099A04)Wrst>/Stag1<Gt(P099A04)Wrst> PMID:22415368
- Cand2: Cand2<tm1a(EUCOMM)Wtsi>/Cand2<tm1a(EUCOMM)Wtsi>
- Mc2r: Mc2r<tm1Dchi>/Mc2r<tm1Dchi> PMID:17989225
- Twist2: Twist2<tm1(cre)Dor>/Twist2<tm1(cre)Dor> PMID:12553906
- Dipk1a: Dipk1a<tm1a(EUCOMM)Wtsi>/Dipk1a<tm1a(EUCOMM)Wtsi>
- Slc25a25: Slc25a25<tm1.1Kz>/Slc25a25<tm1.1Kz> PMID:21296886
- Syne2: Syne2<em1(IMPC)J>/Syne2<em1(IMPC)J>
- Rimklb: Rimklb<tm1.1(KOMP)Vlcg>/Rimklb<tm1.1(KOMP)Vlcg>
- Miga2: Miga2<tm1a(KOMP)Wtsi>/Miga2<tm1a(KOMP)Wtsi>
- Gas2l2: Gas2l2<tm1a(KOMP)Wtsi>/Gas2l2<tm1a(KOMP)Wtsi>
- Tars3: Tars3<em1(IMPC)J>/Tars3<em1(IMPC)J>
- Tfap4: Tfap4<tm1.1(KOMP)Vlcg>/Tfap4<tm1.1(KOMP)Vlcg>
- Ncor1: Ncor1<tm1.1Anh>/Ncor1<tm1.1Anh> PMID:21239618
- Pthlh: Pthlh<tm2Ack>/Pthlh<tm2Ack> PMID:19091948
- Tnni2: Tnni2<tm1.1(KOMP)Vlcg>/Tnni2<+>
- Or4m1: Or4m1<em1Tshu>/Or4m1<em1Tshu> PMID:31230984
- Socs3: Socs3<tm1Jni>/Socs3<+> PMID:15220914
- Cd300lg: Cd300lg<tm1a(KOMP)Wtsi>/Cd300lg<tm1a(KOMP)Wtsi>
- Lrig1: Lrig1<tm1a(EUCOMM)Wtsi>/Lrig1<tm1a(EUCOMM)Wtsi>; Lrig1<tm1a(EUCOMM)Wtsi>/Lrig1<tm1a(EUCOMM)Wtsi> PMID:24652767
- Pycr2: Pycr2<m1J>/Pycr2<m1J> PMID:33734376
- Runx3: Runx3<tm1Yg>/Runx3<tm1Yg> PMID:15514019
- Eps15l1: Eps15l1<em1(IMPC)J>/Eps15l1<em1(IMPC)J>
- Ccdc122: Ccdc122<tm1a(KOMP)Wtsi>/Ccdc122<tm1a(KOMP)Wtsi>
- Fam163a: Fam163a<tm2b(KOMP)Wtsi>/Fam163a<tm2b(KOMP)Wtsi>
- Sufu: Sufu<tm1b(KOMP)Wtsi>/Sufu<+>
- Rarb: Rarb<em1(IMPC)Kmpc>/Rarb<em1(IMPC)Kmpc>
- Npy6r: Npy6r<tm1Hhzg>/Npy6r<tm1Hhzg> PMID:24411939
- Pstpip2: Pstpip2<em1(IMPC)Tcp>/Pstpip2<em1(IMPC)Tcp>
- Mgme1: Mgme1<em1(IMPC)J>/Mgme1<em1(IMPC)J>
- Plekhm1: Plekhm1<tm1b(EUCOMM)Hmgu>/Plekhm1<tm1b(EUCOMM)Hmgu>
- Rln3: Rln3<tm1Lex>/Rln3<tm1Lex> PMID:19416196
- Hsd17b1: Hsd17b1<tm1.1(KOMP)Vlcg>/Hsd17b1<tm1.1(KOMP)Vlcg>
- Clic5: Clic5<jbg>/Clic5<jbg> PMID:20357015
- Klf15: Klf15<tm1Jain>/Klf15<tm1Jain> PMID:17403374
- Rcan1: Rcan1<tm1b(KOMP)Wtsi>/Rcan1<tm1b(KOMP)Wtsi>
- Slc38a10: Slc38a10<tm1a(EUCOMM)Wtsi>/Slc38a10<tm1a(EUCOMM)Wtsi>; Slc38a10<tm1a(EUCOMM)Wtsi>/Slc38a10<tm1a(EUCOMM)Wtsi> PMID:24652767
- Dock9: Dock9<em1(IMPC)J>/Dock9<em1(IMPC)J>
